# polygalacturonase activity

Organism: Arabidopsis thaliana
Source: Gene Ontology annotations
Aspect: molecular function
Evidence codes: IBA biological aspect of ancestor; IDA direct assay; IEA electronic annotation; ISS sequence or structural similarity

Catalysis of the random hydrolysis of (1->4)-alpha-D-galactosiduronic linkages in pectate and other galacturonans.

Genes annotated directly (10):
- AT3G26610 (Pectin lyase-like superfamily protein): enables, IDA PMID:24681615; IEA
- AT1G78400 (Pectin lyase-like superfamily protein): enables, IDA PMID:28004869; IEA
- PGAZAT (polygalacturonase ADPG2-like protein): enables, IDA PMID:19168715; IEA
- QRT3 (Pectin lyase-like superfamily protein): enables, IDA PMID:14551328; IEA; IBA
- ADPG1 (Pectin lyase-like superfamily protein): enables, IDA PMID:19168715; IEA
- AT3G62110 (Pectin lyase-like superfamily protein): enables, IDA PMID:34690060; IEA
- AT5G14650 (Pectin lyase-like superfamily protein): enables, IDA PMID:32215973; IEA
- QRT2 (Pectin lyase-like superfamily protein): enables, IDA PMID:19168715; IEA
- AT1G48100 (Pectin lyase-like superfamily protein): enables, IDA PMID:28974550; IEA
- PGA4 (polygalacturonase 4): enables, IEA; ISS PMID:10485285

Genes annotated directly: enables, IEA (59):
AT1G02460 AT1G05650 AT1G05660 AT1G10640 AT1G17150 AT1G19170 AT1G23460 AT1G43080 AT1G43090 AT1G43100 AT1G56710 AT1G60590 AT1G65570 AT1G70500 AT1G80140 AT1G80170 AT2G15450 AT2G15460 AT2G15470 AT2G23900 AT2G26620 AT2G33160 AT2G40310 AT2G43860 AT2G43870
AT2G43880 AT2G43890 AT3G06770 AT3G07820 AT3G07830 AT3G07840 AT3G07850 AT3G14040 AT3G15720 AT3G16850 AT3G42950 AT3G48950 AT3G57790 AT3G59850 AT3G61490 AT4G01890 AT4G13760 AT4G18180 AT4G20040 AT4G23500 AT4G23820 AT4G32370 AT4G32375 AT4G32380 AT4G33440
AT4G35670 AT5G17200 AT5G27530 AT5G39910 AT5G41870 AT5G44830 AT5G44840 AT5G48140 AT5G49215

Identifier: GO:0004650
Synonyms: endo-D-galacturonase activity; endo-polygalacturonase activity; endogalacturonase activity; endopolygalacturonase activity; poly(1,4-alpha-D-galacturonide) glycanohydrolase activity; poly-alpha-1,4-galacturonide glycanohydrolase activity
Parent terms: is a hydrolase activity, hydrolyzing O-glycosyl compounds
